Organism: Homo sapiens
Source: DGIdb

Targets (17):
- FLT3 (fms related receptor tyrosine kinase 3): JAX-CKB
- HDAC1 (histone deacetylase 1): inhibitor; ChEMBL, GuideToPharmacology
- HDAC10 (histone deacetylase 10): inhibitor; ChEMBL, GuideToPharmacology
- HDAC11 (histone deacetylase 11): inhibitor; ChEMBL, GuideToPharmacology
- HDAC2 (histone deacetylase 2): inhibitor; ChEMBL, GuideToPharmacology
- HDAC3 (histone deacetylase 3): inhibitor; ChEMBL, GuideToPharmacology
- HDAC4 (histone deacetylase 4): inhibitor; ChEMBL
- HDAC5 (histone deacetylase 5): inhibitor; ChEMBL
- HDAC6 (histone deacetylase 6): inhibitor; ChEMBL, GuideToPharmacology
- HDAC7 (histone deacetylase 7): inhibitor; ChEMBL
- HDAC8 (histone deacetylase 8): inhibitor; ChEMBL
- HDAC9 (histone deacetylase 9): inhibitor; ChEMBL, TTD
- PIK3CA (phosphatidylinositol-4,5-bisphosphate 3-kinase catalytic subunit alpha): inhibitor; ChEMBL, GuideToPharmacology, JAX-CKB
- PIK3CB (phosphatidylinositol-4,5-bisphosphate 3-kinase catalytic subunit beta): inhibitor; ChEMBL, GuideToPharmacology
- PIK3CD (phosphatidylinositol-4,5-bisphosphate 3-kinase catalytic subunit delta): inhibitor; ChEMBL, GuideToPharmacology
- PIK3CG (phosphatidylinositol-4,5-bisphosphate 3-kinase catalytic subunit gamma): inhibitor; GuideToPharmacology, TTD
- PTEN (phosphatase and tensin homolog): JAX-CKB

Compound: FIMEPINOSTAT
